proline biosynthetic process (GO:0006561)
Mus musculus, miEAA, GO Annotations indirect mature

microRNAs (13):
- mmu-miR-495-3p
- mmu-miR-706
- mmu-miR-10a-5p
- mmu-miR-5119
- mmu-miR-665-3p
- mmu-miR-3082-5p
- mmu-miR-652-3p
- mmu-miR-10b-5p
- mmu-miR-582-5p
- mmu-miR-139-5p
- mmu-miR-1192
- mmu-miR-5135
- mmu-miR-339-5p
